Compounds and their targets, DrugCentral
Organism: Sarcoptes scabiei type hominis

permethrin: Sodium channel protein (vssc; blocker; mechanism of action; ion channel)
